Organism: Rattus norvegicus
Source: Rat Genome Database disease ontology annotations
Evidence codes: ISO sequence orthology

Genes annotated directly (1):
- Sptbn4 (spectrin, beta, non-erythrocytic 4): ISO from OMIM; ISO from ClinVar PMID:25741868

Disease: Congenital Myopathy with Neuropathy and Deafness
Identifier: DOID:9007907
Synonyms: CMND; congenital myopathy, neuropathy, and deafness; NEURODEVELOPMENTAL DISORDER WITH HYPOTONIA, NEUROPATHY, AND DEAFNESS
Parent terms: is a muscular disease; is a peripheral nervous system disease; is a Deafness
